# GABPA (part 4 of 4)

Organism: Homo sapiens
Source: Harmonizome dataset ENCODE Transcription Factor Targets
Set type: transcription factor
Association: target gene-transcription factor associations by binding of transcription factor near transcription start site of gene
Measurement: transcription factor DNA-binding by ChIP-seq

GA binding protein transcription factor, alpha subunit 60kDa. This gene encodes one of three GA-binding protein transcription factor subunits which functions as a DNA-binding subunit. Since this subunit shares identity with a subunit encoding the nuclear respiratory factor 2 gene, it is likely involved in activation of cytochrome oxidase expression and nuclear control of mitochondrial function. This subunit also shares identity with a subunit constituting the transcription factor E4TF1, responsible for expression of the adenovirus E4 gene. Because of its chromosomal localization and ability to form heterodimers with other polypeptides, this gene may play a role in the Down Syndrome phenotype. Two transcript variants encoding the same protein have been found for this gene. [provided by RefSeq, Oct 2010] (NCBI Entrez Gene Database, 2551)

Genes, continued:
FASTK, LMTK3, CAMTA2, DBI, MT3, CYP2R1, PSD4, CUX1, HAUS7, SLF2, OLMALINC, MIB2, LDHA, SLIRP-OT1, DORIP1, CNP, SYN2, CSRNP1, RAPGEF3, ADGRG3, ITGA2B, ASPSCR1, LOC100507377, KLF2, ANXA3,
KIAA0825, RASGEF1B, STAT5A, CINP, ALX3, PGLS, ANKRD11, MSX1, SMIM12, RAB43, DDIT4, BMP7, FLT4, ELMOD3, GSR, NFASC, PAN3-AS1, ARHGAP27P1, KCTD7, SACK1F, HSPE1, BEND3, FAM13B, ABL1, GTF2A2,
NAGPA, HOXD8, PPP1CC, LOC339807, PRKDC, AKTIP, OXLD1, DHRSX, CDK5, MIS18BP1, SNAPC3, ADAMTSL5, CCDC57, AFAP1, SYNJ2, KTI12, NCAPH, SURF2, DENND4B, BOK, CHST13, FAM167A, MIR212, C11orf65, TACO1,
HBA2, LOC100134368, INHA, PCNA-AS1, CCL5, CPXM2, MLKL, RASAL3, MRM1, MAGED1, SNRPF, FZD10, MSMO1, SDK1, CSTF1, SLC71A3P, BIRC7, ST7, MIR4739, MIEN1, PAK6-AS1, PRKX, CDS2, CTF1, SMIM20,
ACAD10, SGSM1, KLHDC3, FHIP1B, GNPTAB, CDK9, ATP6V1D, SSRP1, FXR2, ATXN7L1, COL18A1, KIF15, PHETA1, PFKM, P3H1, PSMB6, ACTL8, MIR636, EIF2D, LOC728819, MESP1, CTDP1, ALKBH1, ATF4, RAB38,
ANLN, PIGO, PIWIL2, SMIM5, EPPK1, CYFIP2, ANGEL1, HCN4, PCBD1, NCOA7, MIR210HG, CMSS1, SLC16A14, CAHM, DYDC1, NSMCE2, ISG20, IDE, ATXN7, RPS25, DUX4L5, PAFAH1B3, MIF, SMG5, DNAJC16,
LRPAP1, SLC39A14, DLX3, LOC100129518, CTAGE7P, GAB3, SRRT, PNPLA4, SCNN1A, FAHD1, MPST, PTF1A, EXOC1, SMURF1, SNORA10, MITF, TEKTIP1, ALPL, HMG20B, SCARA5, SSR3, GLIPR2, LIF, HABP4, ALKBH8,
PTPRG, H2AC18, MTRNR2L1, ENOPH1, LINGO3, CEP104, ARPC5L, BOLA1, DPH7, DNAJC22, KCNMB3, CLDN12, LBX2, COPS4, CERS1, KLHL36, MASTL, BLTP2, RPL9, ALDH2, SPIRE2, SERINC1, LOC642236, MCUR1, OPHN1,
RNF213, CDC42BPA, CA7, SLC12A7, KCNC4, LETM1, OR52A5, PTPRM, MRPL28, MCF2L, COL16A1, DYNC1I1, AP1G2, MST1, HINT1, LANCL1, GSTA3, SGIP1, SLC7A1, DDX24, NCK2, CYSTM1, BAALC, CCDC180, SORBS3,
TMEM94, RABL3, FOXK2, MOB2, FAM218A, KCNMA1, PBRM1, E2F7, SBK1, GUK1, LOC100506023, NOL12, FMC1, ERMP1, DDX56, GLI4, SPRY2, DHRS4, LRRC61, CNOT3, COL6A1, GALNS, NCOA3, GABARAP, ABLIM2,
CNOT8, MIR3175, CNOT2, MIR4673, SEC24B-AS1, DRC7, TSLIG3A, C1QTNF6, PSME3IP1, DDA1, CXCL12, EPHX4, DENND3, JOSD1, ARTN, ADAM2, NT5DC3, MIR1915HG, MAP7D1, PRIM1, MIR22, CORO1B, RP9P, GMPS, SRP72,
MEF2D, AMMECR1L, LIAS, MCCC2, EFHD2, CEP120, PLD1, PDCD4, NMNAT2, PHB1, IRF6, LINC00469, MANEAL, RBM22, CCDC88A, RUSC1-AS1, LAMC1, SP100, RABEP2, LAMA1, TAF1A, MGST3, IGHMBP2, PER1, GMPPA,
OSGIN1, REEP5, HTRA1, PSMB1, ARPIN, EXD2, RPL22L1, CAB39, ALDH3A1, CCT4, ADNP2, STAT3, RBM15B, GPHRA, SART3, COMMD7, SOX8, CHRNA9, SATB2, SEM1, FAM25G, LONRF1, COMMD10, RMDN3, HAPLN4,
CCDC92, STARD3, ELF1, CRABP1, ARHGEF18, SLC22A4, FAM86C2P, NMRK1, CTSA, EXOC3L1, LOC646938, SVEP1, CALCB, SLC6A5, DMAC2L, CHMP2B, MYO18B, NPTX2, SMPD3, LOC100130691, LMNA, ADD1, CTTNBP2NL, SYNGR2, RRP1B,
PAX9, LINC00862, HCFC1R1, POLR1G, VMA22, BATF, DDX6, SLC25A39, NDUFV2, EIF3G, KCNN3, IZUMO4, LYPLA2, NR4A1, DCPH1, FBXO28, C8orf58, SLC25A24, SLC9A8, HYPK, SH2D5, RIOK2, RIGI, SSTR2, ALKBH5,
MIR1469, CIAO2A, FMNL3, HSD17B1, ITGB1BP1, DIO3, KLHDC2, DNAJC27, LOC100506469, GRSF1, OTOP3, POLR2M, MPI, CNRIP1, INSM1, ERCC3, KRT7, EIF4E3, SLC27A4, SP140, DRAP1, KLHDC8B, LOC388849, LACC1, FDX1,
RAI1, HDAC2, SNORA9, ADSS2, KIFC2, PRDM10-DT, NPC2, CYSRT1, PTPRJ, ATOSB, GPBP1, BIN1, ADGRB2, NPRL2, ADAM10, SOCS6, PLIN5, KHDC4, SULT1A3, RTN4R, CCDC107, EYA2, ACTR3, CAPS2, MBIP,
FAN1, POMC, DIMT1, MARCHF5, INO80B, MIR4516, PYY, SHBG, NECAB1, NANP, NDUFB1, SNUPN, GCNT3, ELL3, NFIL3, CXCL1, KDM1B, BAGE, SNAR-D, OSBPL2, MIR2682, PDP1, PTRH2, PPP1R35, FBXO39,
MICAL3, COL19A1, CPLX1, MTARC1, GOLGA6L6, RAB11FIP2, ITGA1, AGPAT5, EFHD1, GINS2, H1-10, KGD4, ARMC6, HRK, RIC3, ST6GAL1, GTF2H4, ARHGDIB, PSMD8, HLX, ACTR8, NMT1, XTBD1, MIR19A, CALHM2,
DIRAS1, ANAPC16, SNRNP48, RPAP1, TAF1B, MATK, SLC12A2, RUSF1, MIR4706, DHX36, MED17, PBXIP1, FMO4, KCNK6, ARSK, RGS9, MIR3155B, BCL2L2, SMIM7, MIR153-1, SPR, STRA6, KRTCAP3, SPRYD4, MAPRE1,
CRNDE, SLX9, NME2, MTPN, RNF2, DNMT3B, CACNA1S, HERC3, ARV1, AHR, C5AR2, CHORDC1, RAB34, SNAR-A13, BMPR1A, MAP2K6, KIF17, CCDC124, ABHD12, ANKH, NCAPD3, ODAD3, ADAMTS4, KDM5A, PRDM12,
ITCH, C6orf62, DEF8, CFAP210, LONRF2, RHOF, RNF114, FN3KRP, CLTCL1, DMRT1, TRIR, LRRC8A, PSMC6, MRPL54, PCBP1, SIPA1, CEP55, STIM1, NOS3, EGFL7, CLSTN2, DLGAP5, DCUN1D3, ATP2C2, PHOSPHO2-KLHL23,
SIRT2, RAX2, NAIF1, POFUT2, NUDCD1, NFRKB, STK11, CD109, AIFM1, LCN2, ALAS1, IGFBP4, HSPA2, STXBP5, COX17, DUSP16, GYPE, GBGT1, MRPL19, LUZP1, CD58, IMPA2, RDX, LGR6, EFEMP2,
JOSD2, BTBD6, MAN2A2, RPL35, MIR3180-5, CBLB, BAZ2A, LOC100128531, MAP3K13, MAGI3, DIRC3, CORO2A, C2orf72, CCNI, R3HCC1L, SNORD16, CCDC102A, ENTR1, BLOC1S3, SCAMP5, HSD17B14, CHD8, ELAC1, CYP2A6, CAPZA1,
COA4, ARL8B, CHPF, MRPL46, CD59, KCNQ1, KCNG1, SNTB2, KIF2C, RNF111, PKIG, HES1, KSR2, KPNA1, CLASP1, DDT, LHX1, ASCL4, MBD5, SEPT5-GP1BB, MIR4787, SLC9A5, CHAF1B, CARINH, PGPEP1,
SMIM3, SNX32, HDAC3, SFN, PCOTH, HSPA13, FAM228A, CDC42EP4, LBX1, METAP1, LIME1, HOMER2, SRPRB, PISD, PPP4R1, RPL6, PCNX4, SLX1B-SULT1A4, AP4M1, ABCB8, GNL3L, DDAH2, PRP4K, P2RX2, MIR23AHG,
CORO1A, RAB10, ANG, PTGES3, RALGAPA1, GUSBP2, NDUFA12, IDH3A, CCDC71, VSIR, HES2, CAPG, LOC100533997, IL13, NAGA, FOXA2, SERPINA3, ETV2, BRMS1L, PITPNM1, SNORD25, BAHCC1, NQO2, PLCXD1, SPSB4,
DARS2, KCNJ3, NDUFB10, RBFOX1, IFRD1, CLMB, ENOSF1, DNMT1, CRAT, R3HCC1, RAB3GAP2, NBPF10, TAF2, ACTR6, H2AC20, DNAJB11, ANTKMT, LOC730668, DYNC1H1, PARS2, CPXM1, ELP3, SLMO2-ATP5E, ISG15, SCFD2,
TAF1D, SMAD2, RAPGEF6, SPTSSA, MGAT4B, SLC25A34, CYB5R3, GGH, CFAP276, RRN3P2, RFX1, SIAH2, GPER1, H3C10, PSCA, SH3BP5L, GNL2, PDXK, RBBP9, SMYD5, KCNB2, FBXO5, DGAT1, OVOL2, NKPD1,
MIR375, HDAC5, ERP29, INO80C, CAPN10, SLC39A4, AP3S2, SPA17, LOC389033, KCTD13, MAP3K3, ACTMAP, MIGA1, ATP5F1C, CLCN4, ATL2, STK16, HPSE2, KBTBD6, MAPKAPK3, PARP2, CEP164, RPP14, ANKRD54, GUCY2EP,
FSTL4, NCK1, BTBD8, PINX1, POLR3C, MCCC1, CAPZB, PPP2R3C, IRX4, LYPD4, CLPSL2, ST3GAL1, ELL, HEATR6, MTMR2, GABARAPL2, CASC2, LINC00324, PTGFRN, SNX10, PIGL, C19orf48P, AK2, LAMTOR4, TENT5C,
RAB33B, TIMCC, MAPKAPK5, POC1B, METTL2A, MIR203A, SYCN, GPR137, COPS3, HAT1, ILF2, RELL2, HPS4, NRIP1, MAP3K7, RTL10, NUDT5, KLHL22, RSPH6A, NOL10, EMC3, EPS8, NDUFS8, ASCL2, CHURC1,
NDUFB11, LAS1L, RBM28, DTYMK, CDK4, ACBD6, MSL1, MTRFR, CGAS, FIGLA, NENF, FOS, PLXNA2, EXO1, CD300LG, CREBZF, NIPSNAP3A, IDI1, LOC641746, MTHFD2L, BLCAP, NECTIN3, NOS1, MBTPS1, NBEAL2,
RPL10, SRRD, SPATS2L, ATAD3B, RFTN1, MIR219A2, CLDN4, MRM3, RHOBTB2, CLDN5, GLRB, POMP, GHRH, CD164, RNF32, B3GNT4, OR1D5, CELSR2, JMJD1C, CDKN1B, PPP2R2C, CD320, DTNA, PEX1, SPAG17,
H2AZ2, MAFG-AS1, POLR3H, DDTL, SEC61G, ACTB, SLC25A12, ST3GAL6, CAMSAP2, BTF3, ARMH4, RNF44, RCN3, BCAP31, PRDX1, C2CD5, P4HA2, SPDL1, LAMC3, RSPO1, LOC100379224, KDM3B, APOLD1, EIF3C, SIK2,
MIA3, MIR1184-3, NOL11, PNMT, DOCK8-AS1, IPO13, C3orf80, CHMP6, FAM228B, RAB2B, C1orf53, FAM25C, KRAS, SQOR, PXYLP1, LOC100630918, NOTCH2, ARIH2, PDE6D, ETV4, LRR1, PGP, C1QTNF8, MYORG, BOC,
GCM2, EWSR1, DXO, IFT140, GOLGA6L10, CSE1L, SLC38A1, PABPC5, PLEKHG6, PHKB, PRKAG1, PPM1F, P4HA1, MCEE, CBX3P2, SDC3, CAVIN3, PPP2R5A, INVS, PMS2P1, MGARP, ARL6, CHD4, MUC12, POLDIP3,
DAZAP1, ANO8, SIGLEC9, SETD5, IFITM3, FUT4, LYRM4, SLC6A11, MTMR9, HCST, TENT5B, PHLDA2, RBBP7, RRP36, DDX39B, SOCS5, MAIP1, GFOD2, BMS1P1, SUOX, FANCI, FGR, CKAP5, SPX, RPS17,
BLVRA, MAP3K1, LUC7L, RLF, RASGEF1C, KLF10, PPP1R14C, CFAP36, MEX3D, DSCC1, FAM174A, KIAA0232, CCDC144BP, C1orf159, DCTN5, BCL2L13, CEP192, OSBPL1A, DUSP22, MIR133A2, ARMC8, RPL17, SCP2, GMFG, PHTF2,
SRRM3, NDE1, CCDC51, DOCK5, SNIP1, ARRDC3, B3GAT1, GNG7, CREG2, SNORA70, DHDH, SOWAHC, BMP1, AP1S3, COL6A4P1, MSH6, LHFPL5, FITM1, AQR, EIF4EBP2, ACD, SNX11, FZD5, MMP25, DPM2,
LOC728752, COL4A4, API5, SPOCK1, KCNH2, CREBBP, GPR173, JPT1, CXorf38, COQ10B, CAMKV, HLTF, SEC11C, RNF180, PIP4K2B, MEN1, SNRPG, CYB561D2, SPDYE2B, NCOR1, SLC29A1, ADAM22, DGKA, MRPL3, ASNS,
SNORA64, BAG3, PTPRE, METTL13, MIR149, PABIR1, BACH1, HNRNPF, SNAP23, MPHOSPH6, SERPINB1, PLCD3, PPP3CC, PIR, H3C13, GNL3, METTL6, PSMC3IP, HPDL, SEZ6L, AKAP8, IGDCC3, KMT5C, C18orf32, N4BP2,
SRGAP1, OLFML2A, CDR2L, BNC1, RHOA, ERN1, FIG4, SMN1, NME6, BFSP1, COL26A1, MLLT1, RPL34, FLNC, MRPS18A, MIR4761, DPH5, PRAF2, NF1, DUSP7, RBPJL, MRPS27, AEN, NAAA, ADAP2,
LAMB2, NRP1, BHLHE40, ARHGEF1, COL4A6, SYNJ2BP-COX16, APLP2, DNMT3L, NSMF, PHKA2, MPV17, GLUD1, SLC71A1, KAT7, ITM2B, RPL4, HSPB6, RRP15, MIR638, CASP2, GCGR, PPM1D, SHLD1, SPSB3, RNF166,
GLMP, RPS8, MSL2, CCDC73, NDUFS4, FAM138B, EPHA10, INTS1, MPND, EOLA1, FHL2, RUMY1, CEP68, BORCS6, CHKB, DPY19L2, PKMYT1, MIR661, CCDC146, LRG1, SHISA4, RALB, ACOXL, E2F6, KICS2,
KRT16P3, NUDT7, DNAH14, OTUB1, FLJ44511, NOP14-AS1, GALR1, RCHY1, PTP4A3, RSRP1, PRMT6, SYT12, ETF1, RAN, GSC, LOC100130987, INSM2, CYP2A13, FAM111B, CASP7, MIR1181, DCAF4, C19orf12, SHC1, CCDC39,
CHCHD4, KHDRBS1, SLC2A1, RNF11, LSM11, PREPL, AP4B1, ACP5, CASTOR3P, FAHD2A, PKDREJ, APMAP, ICE1, H4C4, TENT4A, RPN2, AGL, MIR611, DUS1L, HEATR5A, LOC284865, SLC50A1, DANCR, HDAC6, BORCS7,
CLDN6, DEDD2, DTWD1, ITGA5, MTPAP, CBS, EFCAB7, KCTD16, PLEKHF2, MOB1B, ACAA1, EPHB3, NFXL1, FEZ1, TANK, MREG, SPDYE8, RPS4Y1, SLC35E2B, ERLEC1, RUBCN, GTF3C1, MIR23A, PDE4B, MTRNR2L8,
SARM1, TENT2, ALDH1B1, PPM1L, KIF6, RIF1, LAD1, ING5, BBS5, SMTNL2, MTMR12, SRI, HCCS, LYSMD3, IRAK1, SLC16A1, ITGAV, ATP5F1B, RRP12, HCG11, BLOC1S5-TXNDC5, CREM, DDX5, NHLRC3, LOC100507501,
ANAPC1, RAD17, CSNK2B, FKBP14, FAM89B, DDX54, BAG2, IFT27, AACS, NSG1, EMC7, CTSV, FAM3A, INTS11, SPC24, MIR4738, MIR7-3, EMSY, NGFR, SRCAP, BCL2L12, RPUSD1, METAP1D, H2BC21, RPL28,
ACTG1, FDPS, ATP10A, LOC100289361, CSRNP2, ALDH1A3, MDC1, AP5M1, SLC5A3, RNU6ATAC, FGF3, AMOTL1, LOC728554, SSX3, RNF38, GSC2, F8A3, HMGXB3, DRD5, SSNA1, LIPH, AMFR, SAAL1, HNRNPK, RASSF3,
MIR4750, CLCN5, COXFA4L2, TESMIN, LLPH, SAP30L, AGFG1, GABPA, ABR, ERRFI1, RABGGTA, DOK4, NEK5, AK9, ME3, RPP38, DPH2, BKGD, DNAAF2, SRCIN1, CLIC6, DNAJC15, LGI3, OASL, DBH,
SRP14, IKZF5, RBM15, SLC6A9, DYDC2, GLG1, POLR2L, ZNG1F, RHOT1, SOX7, BRD4, CAND1, CEP72, BCAS3, DHRS7C, CDH23, MTBP, FAM219B, EXOC4, MLX, SGSM3, DDX49, CLCN6, LOX, CMPK1,
CAVIN1, DAB1, MIR3687-1, IQGAP2, H2AB2, EEFSEC, CEP85L, RFC4, MIR4520-1, STKLD1, SCRT1, ATP13A1, CPPED1, MCF2L2, RRM2B, MIR3689C, HRH2, HSD11B2, POLL, PSMD1, ANKS1A, ARHGAP4, CCNB2, KIF18B, HLA-H,
BOP1, GDAP1L1, COX7A2L, PIGZ, MTRF1L, PRAC2, FGD2, B4GALT3, COL7A1, GOLGA7B, SOCS7, DPY30, MIR4658, C3orf18, NAF1, EDARADD, ABCA15P, ETV3, NDRG3, NPNT, LOC100507634, PRR11, ARAF, MRGBP, ETNPPL,
EEIG2, FKBP9, OAF, KLHL35, GRTP1, DYNC2LI1, NAA30, MS4A7, RUSC2, EPB41L3, BPGM, LYG2, EPRS1, ALOX5AP, PNPLA8, LOC100506368, SNORA50C, IQUB, EI24, RANGRF, RPAP2, LOC100507053, TAGLN, SNW1, ABCD4,
SLC25A42, OTOP2, FOXK1, GYPB, PITPNB, BLVRB, GPR20, ANKRD16, NCAPG, CCDC47, HDAC4, IL17RA, NHLH2, SNORA80B, NAE1, HBQ1, DENND5B, GORAB, HENMT1, MYO15B, TARBP2, DNM1, ETFA, PLCB3, IPO9,
C11orf24, ACOT8, OR4F16, IFFO1, HELZ, HOXA11-AS, HECTD1, MIR145, SPNS1, RFXANK, FAM217A, NRROS, RGP1, LHX5, CCDC174, LOC100132215, SLC35E2A, MRPS26, IPO7, HUS1, AKAIN1, KRT3, PTPRU, MIR4523, OXCT1,
LOC100192426, FAM184A, MRPS30, LOC284080, CERS6, OTUD7B, EPDR1, ASB3, OSGIN2, COG2, POLR3A, BLTP1, BUD31, MARCKS, SLC15A4, LOC441601, DNAJC21, AVPR2, SH2B1, KCNS2, SLC4A3, NKRF, ECE1, NUB1, RPH3AL,
HAUS1, MIR3178, STRAP, PTGER1, LAMA3, LOC93622, MAN2B1, PWWP2B, ATP5MF, RSL1D1, SIRT1, ITFG2, LOC644656, SERPINI1, EHHADH, ABCG8, PSMD12, GDE1, MIR1205, FSCN3, MATCAP2, HNRNPC, C19orf73, KDM4A, DDB1,
RAET1G, DNTTIP2, ANKRD40, RPS11, PRAP1, ADAM8, MVD, EIF2B1, MIR675, MDP1, FAM174B, MRPL18, CCNB1, CCNC, DDX41, ANKRD55, KMT5A, SNHG8, MTERF1, CBX8, COCH, ORC6, EPC1, NCKIPSD, SNX24,
SNX19, NPTXR, CAPRIN1, MAGEB6, LOC339803, CCT2, ADGRF4, DDIAS, EPB42, COQ2, SNAR-A12, PMM1, LOC606724, EXOSC5, BICD2, CLDN19, ALKBH2, CHMP1B, SMIM11, GPATCH2L, LEPR, SRSF5, RTL6, SHISA8, LMTK2,
SMARCD2, DUSP5, EDRF1, SERTAD1, REPS1, MIR4479, EXOC3-AS1, FOXI2, GSPT2, FAM185A, ANKRD36B, B4GALNT2, LAMP3, PCDH10, JAK2, NUP153, LTBP3, MRPL22, ELK3, SASH3, ORC3, CRLF1, SYCP2L, MIR4727, BAMBI,
ANAPC11, NRARP, LRRC20, POLR2C, MIR4492, SPINT1, CUEDC2, CACYBP, AHCY, KCTD11, CHRNB2, HES3, INAVA, ATN1, RBM14, RAB36, MICALL1, SYT7, CS, CDC42EP2, RAP2C, MIR3654, FIBCD1, GTSE1, KCNQ2,
LAMP1, SLC8A2, MAP1LC3B2, SLC25A5-AS1, PDHB, SUMF1, LINC00221, LINC02875, DHX38, CLEC16A, RACK1, MIR4690, DNAJB5, SRSF9, RPL27, SCO2, NABP2, RPL13AP5, FUOM, RBMS1, ODAD2, PPP1CA, OTOP1, OXA1L, MAP9,
FGL1, SLC75A1, SOCS4, CREG1, NXF1, ABCC8, INTS6L, GON7, LOC389705, PTPN5, LIPT2, NSUN3, TAPBPL, NDC80, FBXW8, HAP1, DNAJB12, GEMIN8, ARHGEF39, AGAP11, GRK3, ERAP1, BBS4, CR1L, ATP8A2,
PLA2G3, SESN1, RBAK-RBAKDN, RECQL5, RAI14, SPACA5, SEC13, ORC2, PRDM1, CORO6, CSAD, RPS18, ICAM4, NUP188, CDCA7L, CCAR1, RPS2, FLJ37035, H2BC17, MYADM, SLC38A10, DUS2, CDK2AP1, MT2A, HSPA4L,
AMPD3, STEAP1B, FGD6, MOSMO, LOC100130417, CILP, NKAIN4, MARVELD1, LAMTOR3, RASEF, MYO1E, PET117, HIVEP1, MEIS3P1, CNNM4, MTRNR2L4, CSK, DOC2B, SEPHS2, FOXH1, PAK2, MIR4745, SNRPD2, SLC30A2, MIR1234,
RPL39L, SNORA24, BCL7A, SLX1B, ACBD4, MALAT1, KDM6A, KCNH1, ASF1A, RABL2B, ATXN7L3, SAPCD2, LINC01011, ANKRD18DP, OR4F3, CTU1, LMNB2, GAS2L3, CASKIN1, ESRP1, PDIA6, KMT2C, NELFB, SDHD, SCO1,
SLC5A7, KNDC1, CSDE1, NUDT15, MIR4258, MRPL53, KCNS3, SGK3, EZH2, KIAA0513, EME2, MIR4716, AGK, MRAP2, C19orf53, NXT1, SSC5D, RWDD3, ATAD1, ADRA2B, CWC22, CRY2, MIR425, SRSF2, GRK6,
KEL, STX18, EIF1AX, PPTC7, AAK1, FGF9, DCK, ATP6AP1, MIR4802, INTS12, KANK2, GARRE1, NUP133, FRRS1, ARID3C, AKR1B10, CFAP52, PPIP5K2, CHST10, LTF, GSDMD, RRP8, IFT22, EIF4E1B, MSH3,
COQ6, RPLP0, EPM2A, CCDC166, LOC91450, CTDSP2, INSRR, MIR941-4, LOC100506990, AGAP1, SLITRK1, FBXO8, SNX30, MIR662, QSOX1, MTMR10, ARHGEF2, CECR7, GPT2, AARSD1, DLX4, SLC39A9, NLGN3, PCGF3, LOC284950,
RFX8, GPAM, NAPA, PARD6B, PDE6B, CEBPG, PRPS2, IFT88, SCNN1G, ATP6V1F, LOC100130238, CCAR2, CFAP95, BOD1, HMGA1, RCAN1, CWC27, FAM156B, PRPF38B, RPS29, PPAN-P2RY11, BCAM, KIRREL2, FOXB2, CNTD1,
PTK2, C1QTNF12, PHF11, KLF13, PRPF38A, PPIAL4E, GPR63, HDHD5, CWH43, PIK3AP1, PRMT8, SAXO2, PTMS, EMC4, CLIC3, BAIAP2L1, LRRC46, KLHL15, YJU2B, ITPKA, SOWAHA, SUCLG1, RHOC, CD5, MIR3678,
AIMP1, KL, H2AC15, HIC2, MKRN3, B4GALT4, PCF11, PANK4, ACAA2, ATF6B, DCBLD1, SLC66A1, PLCL1, QARS, CENPO, C15orf62, MIR4672, PCDHGC3, SPPL2B, P4HTM, MRPL24, MIR4289, ITPKB, THAP12, CCDC117,
MUM1, AGO1, GPATCH3, TACC3, C8G, MAGEA10, CAPN14, ADAMTS9-AS2, ATAD5, REEP3, RDH13, RPP25L, MAN1B1, SACM1L, HNRNPL, GRB2, NECTIN2, SRGAP3, LOC286238, LYN, ASIC1, ERC1, GPX5, CNOT4, TADA3,
CHD9, B4GALT6, SMAD3, EEF1D, SSBP3, ACADS, WASHC5, APRT, ARFGAP2, LOC100506804, SLC29A2, ARHGAP42, GPR39, CRTAC1, SAFB, OMA1, CYCS, GSTM4, LTAP1, SLC22A23, PMS2P3, CDC14A, SIRT6, OXR1, KNSTRN,
SMARCA2, PYGB, NLRP14, DUSP6, EIF4G2, RPLP2, LRP5, MIR3180-3, RAB3A, PVRIG, BZW2, PURA, FAM86EP, C4orf33, GAS1, DSN1, NKX1-2, LMAN2, ERCC6L2-AS1, SNX5, DDR2, RAB40B, SLC25A14, DQX1, CHRNA4,
KCTD9, PFN2, KLRC2, DDI2, KBTBD3, MYBL1, MYO5B, RANBP1, CLASRP, GUCA2A, MIR3939, MYO7A, MIR135B, CSKMT, SCGB1C1, CFAP92, OTUD6B, SPMIP4, PFDN2, KHDC1, PRDX6, PDHX, MS4A6A, CTSO, TAF12,
ACTR1A, EIF4H, NPR2, HECA, ADAMTS9, SYT13, RNF40, SS18L2, ABCA11P, IDH1, HSPA6, POLE3, EMB, FAM27C, SLC9A3, SH2D4B, JAGN1, ARL9, KDM5B, CACFD1, SYNGAP1, RAB23, LVRN, SBDS, SOCS2,
PRCC, SDR39U1, CT45A5, GDF2, CABLES1, ABT1, NDUFB9, GLB1, GALE, NDUFC2-KCTD14, GRID2, RHBDD2, MMAB, NRF1, PARPBP, MIR554, LOC200726, RAB5C, RPSAP9, AK8, PPP1R8, CT62, IZUMO1, PHB2, ACBD5,
PPP1R3B, ORAI3, GGCT, MNMIP1, SEPTIN7, MTFR1L, HIGD2B, DCAF16, GNA13, PTGR2, RGL2, PLEKHG5, INTS2, ESCO2, PTK7, CPEB4, PPP1R27, PSME3, RPL26, ABCC11, OGFRL1, SLC18B1, ERMARD, INO80, SLC25A32,
GOLGA8A, MAT2A, NAPEPLD, FBXO42, DCUN1D1, CERK, STXBP1, MINK1, CRACR2A, AP5Z1, DPEP1, ITPA, PHLDA1, RTKN2, CCNDBP1, MAVS, NOP9, GOLGA3, SRSF12, RPS3, ERBB2, MDFIC, FNTB, C1GALT1, S1PR2,
CSTB, NUP37, NTRK1, CRPPA, GNPDA2, UTP25, CPS1, CIAO2B, CIAO1, SLC7A5P2, POLR2G, MINDY3, IP6K2, DHCR7, FOXL2NB, RNASEH2B, ANKRD37, IRX5, ANXA8, PEAK1, CCL4, B9D1, FBXO38, MIR3936HG, FHIP1A,
CMC2, SNTA1, MBD3L4, IRX2-DT, FAM131C, COL1A2, DGKQ, SMUG1, BTBD9, OSBPL6, ROPN1L, ANKRD20A8P, ERCC1, NAA50, NDRG1, RPS19, DEPDC5, GCC1, EDN3, DNAAF9, PTGDS, MRPS16, ADRB3, MRPL40, GPRC5A,
C21orf91, PTBP3, BRK1, DNAJC13, CES2, TAF9, NAA16, GGACT, COMMD8, PRR20A, COX18, RPL7L1, PROB1, DCUN1D4, MANBAL, LNX2, PDHA2, SRFBP1, CLDN3, ISL2, DICER1-AS1, SLC25A45, MRPL30, SYT9, C12orf60,
PAK1IP1, NSMAF, RAP2B, PLOD2, CYB5A, MERTK, ANKRD63, RBX1, IER5, C19orf33, BICD1, SNORD105, GJC2, HBZ, PRSS56, HHAT, MB, SH2D2A, IL18RAP, PKIB, PSMD3, DMTF1, CBX4, NAT10, SLC26A2,
PMS2P2, SH3BGRL2, PPP1R14B, EIF5A2, MIR760, PCSK4, CHMP4C, MIR124-2, GAK, MBOAT7, GTF2I, SAMD14, NEU4, HNRNPU, BMP8B, CCNH, CIMAP1A, RAC2, HNRNPUL2, SND1, METTL25, SLC2A5, BRCC3, PLA2G15, JHY,
PRORP, COPB1, SUPT4H1, GMPR2, POC1A, AKAP10, HNRNPA1, SERPINE1, C10orf71, S100A3, LINC02716, RPRML, DPY19L2P4, COL20A1, HPGD, AKR1B1, LOH12CR2, RMND5A, SLC45A3, SEMA6A, PRMT3, CDCA8, SLC25A53, PEX12, MTERF2,
PDIA3, CENPM, CPEB3, MRPL17, PCBP2, RNF212, SCAF8, SLC12A6, MFNG, MIF4GD, GPX8, G3BP2, MIR3187, FBXW5, CDC25B, KNL1, SKIDA1, MYSM1, JRK, RFWD3, CPEB2, TMT1A, ACADM, HHEX, CEP19,
PCIF1, NES, MYL12B, PEX26, NR1D2, GOLGA2, SLC25A44, RPP30, EMD, ERLIN2, RPRM, DNAH7, ANKRD1, CIRSR, CRYM, HBEGF, KRABD3, ADAM28, IL4I1, CRK, CD46, MIR9-1, OR4F29, AAMDC, SLC5A6,
MIR29A, POLR2H, MIR4301, MAP3K14, CSAG1, SULT1A4, KPNA5, RREB1, TAB3, ATP7B, CEBPE, C1orf74, ICE2, GTF2H1, DAGLB, CUL5, MTMR7, SLC32A1, SYTL1, PIP5K1C, BSG, ST7-OT4, KDM2A, C1orf21, ARAP2,
NR0B2, SPDYE1, PLEKHH2, MIR3936, LCN1, LETM2, DNAJC17, ACKR1, ARL4A, INTS10, ENTREP3, EML3, MIR184, PRR5-ARHGAP8, EEF1B2, SPTAN1, GOLGA1, NOM1, MTERF3, KRT8, AAAS, CTBS, ELOVL6, DHX15, DNAJA1,
FOXP4, RRAD, CIT, PPP1R16B, COPE, PLXND1, IL2RG, AGA, SNAR-B2, KLF6, CTXN2, GABBR2, GTPBP3, PRPF40B, NAT14, RIC8B, OTP, LZTR1, GDF1, OGFR, FLJ33534, LOC100507346, GYPA, PEX6, RASL10A,
GBA2, ITM2A, ANXA2R, HPS3, DNAJC7, CUL2, OCIAD2, GOLGA7, RAB3IP, SV2A, MIS12, MAGEB16, NUP214, LOC100093631, MAN2C1, ACADVL, RPL21, NOTCH1, SUMO3, MBD6, MIR3663, SF3B6, SLC27A5, PITX3, B4GALT1,
LRRC28, KCTD5, NOMO2, EXD3, ARVCF, SCARB1, FOXA1, EIF2B2, NUDT22, CYP24A1, LOC442497, GBE1, DRAXIN, SRPK2, SNORD28, RPS10P7, ASB15, MIR373, YJU2, MRPL21, RHBDD1, CEP57L1, CDH24, SMG7-AS1, SNED1,
SLC14A1, CABLES2, RRP7A, CHD2, CNTROB, LINC03033, C17orf75, METTL8, NBR1, PEAK3, CCDC85B, ELF3, OTX2-AS1, EFTUD2, CDRT15P3, MRTFA, SNORD1C, CARS2, NFKBIL1, FAM111A, RMI2, DUS3L, P3H3, MYRF-AS1, DIAPH1,
KIAA0586, EFR3A, EBPL, RPGRIP1L, RPL10A, GPR78, SMAD5, DIP2C-AS1, FAM43B, MIR1229, DFFA, MRPL20, HAUS8, LCN12, FLJ16779, SLC27A6, HYAL2, NFYC, CCDC90B, ID1, PGM2L1, JADE1, NUCB2, CIDECP1, CTNNA1,
MIR4663, PXDC1, ANKRA2, PIGV, SLC6A6, LOC100132352, MIR143, CARS1, PRR19, DIPK1A, POMK, BCL6B, GPS2, CCDC85C, ISOC1, SMC4, GULP1, PER3, PARG, ELOVL7, H2AC21, AP3M2, CHAC1, LUC7L2, EFNB3,
AFDN, NUDT9, DHRS7, MIR3180-4, CLN5, SNORD12B, LOC728613, AKT1S1, GTF3C4, CHPT1, NECAB2, SRSF4, AP1G1, GAL, RNF34, BMP2, MIR219B, ARB2A, IFT57, IDUA, CRBN, ARHGAP27, GREB1, CCDC163, ABCE1,
LOC100131691, PPP3CA, RAB31, HEXIM1, ELP5, CMC4, MS4A3, C2CD4B, HNMT, INO80D, AHI1-DT, PADI6, PRAMEF15, IDH3G, RAB32, RPS10, C11orf96, SYT17, MMP15, DYRK1A, EMILIN3, ARIH1, SMCO4, KCND2, SERF1B,
MOB3A, NOPCHAP1, DCLK2, DCAF10, RALGDS, LOC730102, CREBRF, CEP350, ANKRD28, CLTC, PRELID3A, SLC35F6, CACTIN-AS1, DBNDD2, NSFL1C, PAX2, RPP21, CD47, ATG2B, NICN1, CHIC2, H2AB1, LIG4, DHODH, NTSR1,
H4C2, KCTD18, POLD4, TMEM131L, RBM25, C12orf57, L2HGDH, AIRIM, CTC1, SUPT3H, CST6, MIR4321, LTBP1, ATP5PD, MAD2L2, MIR3650, MED16, MIR4472-2, CHMP1A, NDUFAF5, AKAP8L, STRADB, RPS6KC1, PPP2R2D, MRPL34,
BCAS1, PPM1G, NOTUM, ANXA2P2, GALNT12, BOLL, H1-0, GJA5, GBX1, FRG1BP, PHACTR4, GDF10, LINC02878, GABPB1, LOC648987, LRRFIP2, IFT172, NAXE, RNF157, POLR3G, TAS1R1, POGLUT3, FGFR4, RAD51, SH3RF1,
KDM4C, RPS4X, PTDSS1, PEX11B, COX15, FGFR1OP2, PKP4, FBLN1, HSD11B1L, CROCCP2, GNAL, SNAP29, JPT2, CCDC15, MIR4257, FAT1, SNORA68, LINC02693, NAA10, SLC35D1, METTL5, IL36RN, HSPBP1, PALM2AKAP2, STX16,
DTL, SLC37A3, NEDD9, MKI67, MTRNR2L10, MANBA, RAD21, ORMDL3, ALKBH6, SBSPON, ITGB3BP, PPP4R3A, CHMP5, ARID1B, CAAP1, CARM1, ATP5IF1, AUP1, CMTR2, ALOX15P1, MRGPRG, SCARNA13, LARGE1, AMER3, SLC35D2,
LUC7L3, LOC728739, C17orf58, SLC8B1, GNAI3, ADAMTS15, LOC100132356, CDIPT, CLK4, DYRK1B, MARCHF6, HOXC5, ARFGEF1, SACK1A, APOC2, RELL1, RPS5, CDHR1, SUSD2, SPCS3, GJD3, ATG5, CETN1, COQ7, LOC441666,
SHC3, GATD1, EZH1, GPR137C, BCDIN3D, IFITM5, ABCC5, ARID4A, FAM120A, ATG3, FBXO48, ELANE, DYNLRB2, KXD1, IFITM10, ID3, NUDT13, SNAR-A2, TADA1, RAB7A, PSAT1

Link: http://www.ncbi.nlm.nih.gov/gene/2551
